GO term: protein-containing complex stabilizing activity
Species: Canis lupus familiaris
Database: Gene Ontology annotations
Description: A molecular function that involves direct binding to one of the subunits of a protein-containing complex, thus preventing an interaction with a factor that would promote dissociation of the complex.
Identifier: GO:0140777
Parent terms: is a molecular_function
Child terms with annotated genes: microtubule stabilizing activity (4)
Aspect: molecular function
Evidence codes: IBA biological aspect of ancestor; IEA electronic annotation

Genes annotated directly (3):
- TELO2 (telomere maintenance 2): enables, IEA
- ATPAF1 (ATP synthase mitochondrial F1 complex assembly factor 1): enables, IBA
- TTI1 (TELO2 interacting protein 1): enables, IEA

Further genes annotated to more specific terms (4):
LIMA1 MAP2 MAP4 MAP7D2
